# COL23A1

Organism: Homo sapiens
Source: miEAA, NPInter mature

microRNAs (6):
hsa-miR-296-3p, hsa-miR-3157-5p, hsa-miR-424-3p, hsa-miR-455-3p, hsa-miR-484, hsa-miR-499a-3p
